Organism: Rattus norvegicus
Source: Gene Ontology annotations
Aspect: biological process
Evidence codes: IEA electronic annotation; IEP expression pattern

Genes annotated directly (10):
- Cd86 (CD86 molecule): involved in, IEP PMID:19653805
- Fas (Fas cell surface death receptor): involved in, IEA
- Fstl3 (follistatin like 3): involved in, IEP PMID:14692692
- Hsd17b1 (hydroxysteroid (17-beta) dehydrogenase 1): involved in, IEP PMID:18602937
- Hsd17b2 (hydroxysteroid (17-beta) dehydrogenase 2): involved in, IEP PMID:18602937
- Nqo1 (NAD(P)H quinone dehydrogenase 1): involved in, IEP PMID:28722058
- Serpine1 (serpin family E member 1): involved in, IEP PMID:21596853
- Slc34a1 (solute carrier family 34 member 1): involved in, IEP PMID:16476458
- Star (steroidogenic acute regulatory protein): involved in, IEP PMID:18602937
- Tlr9 (toll-like receptor 9): involved in, IEP PMID:17415764; IEP PMID:21308757

Further genes annotated to more specific terms (241):
A3galt2 Abcb6 Abcc9 Acer1 Acta1 Adcy7 Adcy8 Add1 Adgrv1 Ago2 Akap5 Akr1c3 Alad Alox15 Alox5ap Ank3 Anxa5 App Aqp1 Aqp2 Asph Atf4 Atp13a2 Atp7a Atp7b
Azgp1 B2m Bace1 Bdnf Becn1 Bmp6 Bnip3 Braf Cacna1h Cacybp Calr Capn3 Carf Casp12 Ccnb1 Cdh1 Cdkn1b Cer1 Cfh Chp2 Cldn1 Clic4 Cpne1 Cpne2 Cpne3
Cpne5 Cpne6 Cpne7 Cpne8 Cpne9 Creb1 Crhbp Crp Ctnnb1 Cybb Cyp11a1 Cyp11b2 Cyp11b3 Cyp1a1 Cyp1a2 Daxx Dbh Ddit3 Dlg2 Dlg4 Dnmt1 Dpep1 Dpys Ect2 Edn1
Eef2k Eif2ak3 Eif2s1 Eln Endog Enpp2 Entpd1 Fabp4 Fbp1 Flg Fmr1 Fn1 Fos Fosb Foxa2 Fus Gabrb3 Gabrg2 Glra1 Glra2 Glra3 Gpr39 Grin1 Grin2a Grin2b
Gsk3a Gsk3b Gsn Gsta4 Hesx1 Hfe Hif1a Hmbs Hmox1 Hnrnpa1 Hnrnpk Hpca Hsd3b1 Hsf1 Hsp90b1 Hspa5 Hspa8 Hvcn1 Id2 Il4 Inhbb Iqgap1 Ireb2 Itpka Itpkb
Itpkc Jun Junb Jund Kcna1 Kcnb1 Kcnh1 Kcnj1 Kcnj10 Kcnk3 Kcnq2 Kcnq3 Krt10 Lgmn Lig4 Lrrk2 Map1lc3a Mapt Mcoln1 Mecp2 Mef2a Mef2c Mfn2 Micu1 Micu2
Micu3 Mmp1 Mmp9 Mt1a Mt2 Mt3 Mt4 Mtf1 Mylk Myog Ncstn Nek7 Neurod2 Nfatc1 Nfatc2 Nfatc3 Nfatc4 Nfe2l1 Nfe2l2 Nlgn1 Nos2 Nos3 Nox1 Nox4 Nptx1
Nr3c1 Nrg1 Nts Ogg1 P2rx4 Parp1 Plcd1 Plcg2 Pparg Ppargc1a Ppif Ppp1r15a Ppp2ca Ppp5c Prkaa1 Prkaa2 Prkn Prnd Prnp Ptgs2 Rasa4 Rasal1 Rasgrp2 Runx2 Ryr1
Scn5a Serpinf1 Shh Slc11a1 Slc11a2 Slc12a2 Slc13a2 Slc13a5 Slc18a1 Slc1a1 Slc25a23 Slc25a24 Slc25a39 Slc39a8 Slc41a1 Smpd1 Smpd3 Snca Sod1 Sox2 Spag16 Stk39 Sumo1 Syt1 Tf
Tfap2a Tfr2 Th Tigar Tjp1 Tph2 Trpm2 Tspo Tuba1a Txnrd1 Ube2d2b Ube2d3 Ucp2 Wnk1 Wnt5a Xrcc4

GO term: cellular response to metal ion
Any process that results in a change in state or activity of a cell (in terms of movement, secretion, enzyme production, gene expression, etc.) as a result of a metal ion stimulus.
Identifier: GO:0071248
Synonyms: cellular response to metal
Parent terms: is a response to metal ion; is a cellular response to chemical stimulus
Child terms with annotated genes: cellular response to potassium ion (23); cellular response to aluminum ion (2); cellular response to cadmium ion (29); cellular response to calcium ion (88); cellular response to cobalt ion (6); cellular response to copper ion (23); cellular response to iron ion (14); cellular response to lead ion (9); cellular response to lithium ion (24); cellular response to magnesium ion (10); cellular response to manganese ion (21); cellular response to mercury ion (9); cellular response to zinc ion (19); cellular response to gold(3+) (1)
